# Cerebral hypoplasia

Organism: Homo sapiens
Source: DisGeNET, all sources
Class: Finding

Score 0.1 to 0.3 (9):
BUB1B, TCF4, KIF14, PHGDH, SEPSECS, MKS1, HHAT, WDR45B, COASY

UMLS: C1855330
